GO term: positive regulation of T-helper 1 type immune response
Species: Canis lupus familiaris
Database: Gene Ontology annotations
Description: Any process that activates or increases the frequency, rate, or extent of a T-helper 1 type immune response.
Identifier: GO:0002827
Synonyms: up regulation of T-helper 1 type immune response; up-regulation of T-helper 1 type immune response; upregulation of T-helper 1 type immune response
Parent terms: is a positive regulation of adaptive immune response based on somatic recombination of immune receptors built from immunoglobulin superfamily domains; is a regulation of T-helper 1 type immune response
Regulates: positively regulates T-helper 1 type immune response
Child terms with annotated genes: positive regulation of T-helper 1 cell cytokine production (5)
Aspect: biological process
Evidence codes: IBA biological aspect of ancestor; IEA electronic annotation

Genes annotated directly (1):
- IL23A (interleukin 23 subunit alpha): involved in, IBA; IEA

Genes annotated directly: involved in, IEA (5):
CCR2, IL12B, IL12RB1, IL23R, NLRP10

Further genes annotated to more specific terms (5):
IL18, IL18R1, IL1B, SLAMF1, TBX21
